Curated gene-disease associations, Comparative Toxicogenomics Database
Organism: Homo sapiens

Glycogen Storage Disease IXB: PHKB (OMIM 261750)
Glycogen Storage Disease IXC: PHKG2 (OMIM 613027)
Glycogen Storage Disease Type I: G6PC1 (PMID 7573034, 8211187)
Glycogen Storage Disease Type II: GAA (PMID 11328962, 15466083, 18176891, 21644219, 21963784); TNNT2 (PMID 26787432); GAA (PMID 11328962, 15466083, 18176891, 21644219, 21963784)
Glycogen Storage Disease Type III: AGL (PMID 24700805, 8755644, 8990006)
Glycogen Storage Disease Type IIb: LAMP2 (OMIM 300257)
Glycogen Storage Disease Type IV: GBE1 (OMIM 232500); PFKM (PMID 30792690)
Glycogen Storage Disease Type V: ACE (PMID 12666117); PYGM (PMID 12666117, 18380285)
Glycogen Storage Disease Type VI: PYGL (PMID 9529348, 9536091)
Glycogen Storage Disease Type VII: PFKM (PMID 2140573, 8444874)
Glycogen Storage Disease XII: ALDOA (OMIM 611881)
Glycogen Storage Disease XIII: ENO3 (OMIM 612932)
Glycogen Storage Disease XIV: PGM1 (OMIM 614921)
Glycogen Storage Disease of Heart, Lethal Congenital: PRKAG2 (OMIM 261740)
Glycogen Storage Disease, Type IXD: PHKA1 (OMIM 300559)
Glycosuria, Renal: SLC5A2 (PMID 14614622)
Goiter, Nodular: IL6 (PMID 16372246)
Goldberg-Shprintzen megacolon syndrome: KIFBP (PMID 15883926)
Goldenhar Syndrome: SF3B2 (OMIM 164210)
Gonadal Dysgenesis: FMR1 (PMID 22043169)
Gonadal Dysgenesis, 46,XX: NR5A1 (PMID 19246354)
Gonadal Dysgenesis, 46,XY: NR5A1 (PMID 10369247, 11932325, 15070943); SRY (PMID 27576690)
Gonadal dysgenesis XX type deafness: HSD17B4 (PMID 25526675)
Gout, HPRT-Related: ALDH16A1 (PMID 23348497); HPRT1 (PMID 23348497)
Gracile bone dysplasia: FAM111A (OMIM 602361)
Graft Occlusion, Vascular: PLAU (PMID 10392865, 11041470, 8025938, 8416330); PTI (PMID 9806378)
Gram-Negative Bacterial Infections: RNASE3 (PMID 21696142)
Gram-Positive Bacterial Infections: RNASE3 (PMID 21696142)
Granuloma, Foreign-Body: TLR9 (PMID 19797157)
Granuloma, Plasma Cell: ALK (PMID 20979472, 21030459, 22920921); RANBP2 (PMID 21030459)
Granuloma, Respiratory Tract: SOD2 (PMID 10673208); TLR9 (PMID 19797157)
Granulomatosis with Polyangiitis: FCGR3B (PMID 16482158); PRTN3 (PMID 25288799)
Granulomatous Disease, Chronic, Autosomal Recessive, Cytochrome B-Negative: CYBA (OMIM 233690)
Granulomatous Disease, Chronic, Autosomal Recessive, Cytochrome B-Positive, Type I: NCF1 (OMIM 233700)
Granulomatous Disease, Chronic, Autosomal Recessive, Cytochrome B-Positive, Type II: NCF2 (OMIM 233710)
Granulosa Cell Tumor: CMKLR1 (PMID 29653259); LEPR (PMID 28861689); RARRES2 (PMID 29653259)
Graves Ophthalmopathy: PTGS2 (PMID 17614770); SCD (PMID 17614770); TSHR (PMID 31705858)
Gray Platelet Syndrome: NBEAL2 (PMID 21765411, 21765412, 21765413)
Greig cephalopolysyndactyly syndrome: GLI3 (PMID 10441342, 14608643, 15739154, 18154020, 18241058)
Griscelli syndrome type 1: MYO5A (OMIM 214450)
